GO term: chemical synaptic transmission
Species: Homo sapiens
Database: Gene Ontology annotations
Description: The vesicular release of classical neurotransmitter molecules from a presynapse, across a chemical synapse, the subsequent activation of neurotransmitter receptors at the postsynapse of a target cell (neuron, muscle, or secretory cell) and the effects of this activation on the postsynaptic membrane potential and ionic composition of the postsynaptic cytosol. This process encompasses both spontaneous and evoked release of neurotransmitter and all parts of synaptic vesicle exocytosis. Evoked transmission starts with the arrival of an action potential at the presynapse.
Identifier: GO:0007268
Parent terms: is a anterograde trans-synaptic signaling
Child terms with annotated genes: synaptic transmission, dopaminergic (13); neurotransmitter secretion (73); neuron-neuron synaptic transmission (6); synaptic transmission, cholinergic (26); neuromuscular synaptic transmission (20); synaptic transmission, glutamatergic (33); synaptic transmission, GABAergic (26); synaptic transmission, glycinergic (3); spontaneous synaptic transmission (4); excitatory chemical synaptic transmission (9); inhibitory chemical synaptic transmission (1); chemical synaptic transmission, postsynaptic (63)
Aspect: biological process
Evidence codes: IBA biological aspect of ancestor; IDA direct assay; IEA electronic annotation; IMP mutant phenotype; ISS sequence or structural similarity; NAS non-traceable author statement; TAS traceable author statement

Genes annotated directly (124):
- HTR2C (5-hydroxytryptamine receptor 2C): involved in, TAS PMID:9241279; IBA
- MPZ (myelin protein zero): involved in, TAS PMID:7693129
- MAPK1 (mitogen-activated protein kinase 1): involved in, TAS PMID:10051431
- SLC1A3 (solute carrier family 1 member 3): involved in, TAS PMID:7521911
- GRM7 (glutamate metabotropic receptor 7): involved in, IDA PMID:9473604; IEA
- GAD2 (glutamate decarboxylase 2): involved in, TAS PMID:8954991
- GRIK1 (glutamate ionotropic receptor kainate type subunit 1): involved in, TAS PMID:10580501
- PCDHB3 (protocadherin beta 3): involved in, TAS PMID:12231349
- CRH (corticotropin releasing hormone): involved in, TAS PMID:7477348
- KCNQ3 (potassium voltage-gated channel subfamily Q member 3): involved in, TAS PMID:9425900
- GALR3 (galanin receptor 3): involved in, TAS PMID:9722565
- CORT (cortistatin): involved in, NAS PMID:9125122
- SYT1 (synaptotagmin 1): involved in, TAS PMID:1840599
- SNAP25 (synaptosome associated protein 25): involved in, NAS PMID:8760387
- GABRR1 (gamma-aminobutyric acid type A receptor subunit rho1): involved in, TAS PMID:1849271
- UNC13C (unc-13 homolog C): involved in, IEA; ISS
- CACNA1B (calcium voltage-gated channel subunit alpha1 B): involved in, TAS PMID:9030575; IBA
- PLP1 (proteolipid protein 1): involved in, TAS PMID:2479017
- NPFF (neuropeptide FF-amide peptide precursor): involved in, TAS PMID:9224703
- KCND3 (potassium voltage-gated channel subfamily D member 3): involved in, NAS PMID:21349352
- DTNA (dystrobrevin alpha): involved in, TAS PMID:8845841
- KIF5A (kinesin family member 5A): involved in, TAS PMID:7514426
- HTR6 (5-hydroxytryptamine receptor 6): involved in, TAS PMID:8522988; IBA
- CHRNA4 (cholinergic receptor nicotinic alpha 4 subunit): involved in, NAS PMID:7550350
- PCDHB11 (protocadherin beta 11): involved in, TAS PMID:12231349
- SLC6A2 (solute carrier family 6 member 2): involved in, TAS PMID:2008212
- GRIN2B (glutamate ionotropic receptor NMDA type subunit 2B): involved in, TAS PMID:10485705
- GLRB (glycine receptor beta): involved in, IMP PMID:11929858
- KCNQ2 (potassium voltage-gated channel subfamily Q member 2): involved in, TAS PMID:9425895
- GABARAP (GABA type A receptor-associated protein): involved in, TAS PMID:9892355
- GRIA1 (glutamate ionotropic receptor AMPA type subunit 1): involved in, TAS PMID:1311100
- MBP (myelin basic protein): involved in, TAS PMID:2434243
- PMP22 (peripheral myelin protein 22): involved in, TAS PMID:8275092
- NPTX2 (neuronal pentraxin 2): involved in, NAS PMID:8530029
- HTR1B (5-hydroxytryptamine receptor 1B): involved in, TAS PMID:1351684; IEA; IBA
- SLC6A1 (solute carrier family 6 member 1): involved in, TAS PMID:8530094
- SYPL1 (synaptophysin like 1): involved in, TAS PMID:8034131
- SYN2 (synapsin II): involved in, TAS PMID:8964517; IEA
- KCND2 (potassium voltage-gated channel subfamily D member 2): involved in, TAS PMID:11102480
- GABRR2 (gamma-aminobutyric acid type A receptor subunit rho2): involved in, TAS PMID:1315307
- GABRR3 (gamma-aminobutyric acid type A receptor subunit rho3): involved in, NAS PMID:10542332
- DLG4 (discs large MAGUK scaffold protein 4): involved in, TAS PMID:9853749; IEA; IBA
- HCRTR1 (hypocretin receptor 1): involved in, TAS PMID:9491897
- PCDHB4 (protocadherin beta 4): involved in, TAS PMID:12231349
- CBLN1 (cerebellin 1 precursor): involved in, TAS PMID:1704129
- HTR1F (5-hydroxytryptamine receptor 1F): involved in, TAS PMID:8380639; IBA
- PCDHB10 (protocadherin beta 10): involved in, TAS PMID:12231349
- GRM4 (glutamate metabotropic receptor 4): involved in, TAS PMID:8738157
- PAFAH1B1 (platelet activating factor acetylhydrolase 1b regulatory subunit 1): involved in, ISS PMID:10729324
- BSN (bassoon presynaptic cytomatrix protein): involved in, TAS PMID:10329005
- CHRNA6 (cholinergic receptor nicotinic alpha 6 subunit): involved in, TAS PMID:8906617
- UTS2 (urotensin 2): involved in, TAS PMID:10499587
- GABRB2 (gamma-aminobutyric acid type A receptor subunit beta2): involved in, TAS PMID:8264558
- PCDHB2 (protocadherin beta 2): involved in, TAS PMID:12231349
- GRM3 (glutamate metabotropic receptor 3): involved in, TAS PMID:8840013
- ATXN3 (ataxin 3): involved in, TAS PMID:7655453
- DOC2A (double C2 domain alpha): involved in, TAS PMID:7826360; IEA
- PCDHB9 (protocadherin beta 9): involved in, TAS PMID:12231349
- CHRNA5 (cholinergic receptor nicotinic alpha 5 subunit): involved in, TAS PMID:9009220
- SYN1 (synapsin I): involved in, TAS PMID:2110562; IEA
- GRIK4 (glutamate ionotropic receptor kainate type subunit 4): involved in, TAS PMID:8263508
- AKAP9 (A-kinase anchoring protein 9): involved in, TAS PMID:9482789
- NTSR1 (neurotensin receptor 1): involved in, TAS PMID:9763490
- AKAP5 (A-kinase anchoring protein 5): involved in, TAS PMID:1512224
- HTR1D (5-hydroxytryptamine receptor 1D): involved in, TAS PMID:1565658; IEA; IBA
- HAP1 (huntingtin associated protein 1): involved in, TAS PMID:9361024
- KCNIP1 (potassium voltage-gated channel interacting protein 1): involved in, NAS PMID:21349352
- SLC1A6 (solute carrier family 1 member 6): involved in, TAS PMID:7791878
- AMPH (amphiphysin): involved in, TAS PMID:9182667
- SCN2B (sodium voltage-gated channel beta subunit 2): involved in, TAS PMID:9295116
- UNC119 (unc-119 lipid binding chaperone): involved in, TAS PMID:9538874
- KCNN1 (potassium calcium-activated channel subfamily N member 1): involved in, TAS PMID:8781233
- PCDHB13 (protocadherin beta 13): involved in, TAS PMID:12231349
- SPG11 (SPG11 vesicle trafficking associated, spatacsin): involved in, IMP PMID:24794856; IBA
- CDK5 (cyclin dependent kinase 5): involved in, TAS PMID:21473899
- GABBR2 (gamma-aminobutyric acid type B receptor subunit 2): involved in, TAS PMID:9872316
- CACNA1E (calcium voltage-gated channel subunit alpha1 E): involved in, TAS PMID:8071363; IBA
- KCNMB1 (potassium calcium-activated channel subfamily M regulatory beta subunit 1): involved in, TAS PMID:8799178
- HOMER1 (homer scaffold protein 1): involved in, TAS PMID:9808458
- LPAR3 (lysophosphatidic acid receptor 3): involved in, TAS PMID:10488122
- KCNIP2 (potassium voltage-gated channel interacting protein 2): involved in, TAS PMID:10676964; NAS PMID:11287421
- SLC1A1 (solute carrier family 1 member 1): involved in, TAS PMID:7521911
- SLC18A2 (solute carrier family 18 member A2): involved in, TAS PMID:15217342
- RAPSN (receptor associated protein of the synapse): involved in, TAS PMID:8812503; IEA
- GRM2 (glutamate metabotropic receptor 2): involved in, TAS PMID:7620613
- GRIK2 (glutamate ionotropic receptor kainate type subunit 2): involved in, TAS PMID:7536611; IEA
- HTR1E (5-hydroxytryptamine receptor 1E): involved in, TAS PMID:1608964; IBA
- GRM5 (glutamate metabotropic receptor 5): involved in, TAS PMID:7908515; IEA
- MTNR1B (melatonin receptor 1B): involved in, TAS PMID:7568007
- RIT2 (Ras like without CAAX 2): involved in, TAS PMID:8918462
- SDCBP (syndecan binding protein): involved in, NAS PMID:9883737
- GRIN2A (glutamate ionotropic receptor NMDA type subunit 2A): involved in, TAS PMID:7816096; IEA
- HTR2A (5-hydroxytryptamine receptor 2A): involved in, TAS PMID:9109547; IBA
- NPY (neuropeptide Y): involved in, TAS PMID:10557353; IEA
- KCNK3 (potassium two pore domain channel subfamily K member 3): involved in, TAS PMID:9312005
- UNC13B (unc-13 homolog B): involved in, IEA; ISS
- SST (somatostatin): involved in, TAS PMID:9437026
- SYT10 (synaptotagmin 10): involved in, ISS; IBA; IEA
- PCDHB16 (protocadherin beta 16): involved in, TAS PMID:12231349
- CHRNA7 (cholinergic receptor nicotinic alpha 7 subunit): involved in, IDA PMID:8145738
- PCDHB5 (protocadherin beta 5): involved in, TAS PMID:12231349
- CPLX1 (complexin 1): involved in, TAS PMID:7553862
- NPBWR1 (neuropeptides B and W receptor 1): involved in, TAS PMID:7590751
- KCNMB4 (potassium calcium-activated channel subfamily M regulatory beta subunit 4): involved in, TAS PMID:10692449
- GAD1 (glutamate decarboxylase 1): involved in, TAS PMID:8954991
- OPRK1 (opioid receptor kappa 1): involved in, TAS PMID:7624359
- NPTX1 (neuronal pentraxin 1): involved in, TAS PMID:8884281
- APBA1 (amyloid beta precursor protein binding family A member 1): involved in, TAS PMID:9753324; IBA
- KCNC4 (potassium voltage-gated channel subfamily C member 4): involved in, TAS PMID:1381835
- DBH (dopamine beta-hydroxylase): involved in, TAS PMID:2880016
- HTR7 (5-hydroxytryptamine receptor 7): involved in, TAS PMID:8226867; IEA; IBA
- SYT5 (synaptotagmin 5): involved in, TAS PMID:9177789
- GRM1 (glutamate metabotropic receptor 1): involved in, TAS PMID:9076744
- HCRTR2 (hypocretin receptor 2): involved in, TAS PMID:9491897
- DLGAP1 (DLG associated protein 1): involved in, TAS PMID:9024696; NAS PMID:9286858
- PDE7B (phosphodiesterase 7B): involved in, TAS PMID:10814504
- OMP (olfactory marker protein): involved in, TAS PMID:8790421
- PCDHB6 (protocadherin beta 6): involved in, TAS PMID:12231349
- SLC1A2 (solute carrier family 1 member 2): involved in, TAS PMID:7521911
- PCDHB14 (protocadherin beta 14): involved in, TAS PMID:12231349
- GPR176 (G protein-coupled receptor 176): involved in, TAS PMID:7893747
- DRD5 (dopamine receptor D5): involved in, NAS PMID:7727453
- HCRT (hypocretin neuropeptide precursor): involved in, TAS PMID:9419374
- SLC6A5 (solute carrier family 6 member 5): involved in, TAS PMID:9845349

Genes annotated directly: involved in, IBA (30):
- AGRN (agrin)
- APBA2 (amyloid beta precursor protein binding family A member 2)
- APBA3 (amyloid beta precursor protein binding family A member 3)
- CACNA1A (calcium voltage-gated channel subunit alpha1 A)
- CACNB2 (calcium voltage-gated channel auxiliary subunit beta 2)
- CHRM1 (cholinergic receptor muscarinic 1)
- CHRM2 (cholinergic receptor muscarinic 2)
- CHRM3 (cholinergic receptor muscarinic 3)
- CHRM4 (cholinergic receptor muscarinic 4)
- CHRM5 (cholinergic receptor muscarinic 5)
- DRD4 (dopamine receptor D4)
- ELFN1 (extracellular leucine rich repeat and fibronectin type III domain containing 1)
- ELFN2 (extracellular leucine rich repeat and fibronectin type III domain containing 2)
- EXOC4 (exocyst complex component 4)
- GRIN1 (glutamate ionotropic receptor NMDA type subunit 1)
- HRH1 (histamine receptor H1)
- HRH2 (histamine receptor H2)
- HRH3 (histamine receptor H3)
- HRH4 (histamine receptor H4)
- HTR1A (5-hydroxytryptamine receptor 1A)
- HTR2B (5-hydroxytryptamine receptor 2B)
- HTR5A (5-hydroxytryptamine receptor 5A)
- NLGN3 (neuroligin 3)
- NPY5R (neuropeptide Y receptor Y5)
- SLC18A3 (solute carrier family 18 member A3)
- SNCB (synuclein beta)
- SNCG (synuclein gamma)
- SYT3 (synaptotagmin 3)
- SYT6 (synaptotagmin 6)
- SYT9 (synaptotagmin 9)

Genes annotated directly: involved in, IEA (22):
CEP89, SV2A, GRM6, AP2B1, PMCH, GABRA5, NPR2, SV2C, PNOC, PRKCG, GABRB3, DOC2B, SV2B, ACP1, SYN3, PMCHL1, UNC13A, GABRD, CHRNB1, PCDH8, LRP6, PMCHL2

Genes annotated directly: involved in, ISS (5):
- MYCBPAP (MYCBP associated protein)
- GIPC1 (GIPC PDZ domain containing family member 1)
- NRXN2 (neurexin 2)
- MINK1 (misshapen like kinase 1)
- NRXN1 (neurexin 1)

Genes annotated directly: involved in, TAS (7):
PRKAR1A, PRKAR1B, PRKAR2A, PRKAR2B, RPS6KA1, RPS6KA2, RPS6KA3

Genes annotated directly: involved in, IEA; IBA (4):
- DLG1 (discs large MAGUK scaffold protein 1)
- DLG3 (discs large MAGUK scaffold protein 3)
- DLG2 (discs large MAGUK scaffold protein 2)
- HTR4 (5-hydroxytryptamine receptor 4)

Shown not to apply (1):
- APP (amyloid beta precursor protein): involved in, IDA PMID:18216187

Complexes and other annotated entities (17):
- Kv4.3-KChIP1 channel complex: involved in, NAS PMID:21349352
- Muscle-type nicotinic acetylcholine receptor complex, alpha1-beta1-delta-epsilon: involved in, IEA
- Muscle-type nicotinic acetylcholine receptor complex, alpha1-beta1-delta-gamma: involved in, IEA
- Neuronal nicotinic acetylcholine receptor complex, 2xalpha4-3xbeta2: involved in, IEA
- Neuronal nicotinic acetylcholine receptor complex, 3xalpha4-2xbeta2: involved in, IEA
- Neuronal nicotinic acetylcholine receptor complex, alpha2-beta2: involved in, IEA
- Neuronal nicotinic acetylcholine receptor complex, alpha2-beta4: involved in, IEA
- Neuronal nicotinic acetylcholine receptor complex, alpha3-alpha5-beta2: involved in, IEA
- Neuronal nicotinic acetylcholine receptor complex, alpha3-alpha5-beta4: involved in, IEA
- Neuronal nicotinic acetylcholine receptor complex, alpha3-beta2: involved in, IEA
- Neuronal nicotinic acetylcholine receptor complex, alpha3-beta4: involved in, IEA
- Neuronal nicotinic acetylcholine receptor complex, alpha4-beta4: involved in, IEA
- Neuronal nicotinic acetylcholine receptor complex, alpha6-beta4: involved in, IEA
- Neuronal nicotinic acetylcholine receptor complex, alpha7: involved in, IEA
- Neuronal nicotinic acetylcholine receptor complex, alpha7-beta2: involved in, IEA
- Neuronal nicotinic acetylcholine receptor complex, alpha9: involved in, IEA
- Neuronal nicotinic acetylcholine receptor complex, alpha9-alpha10: involved in, IEA

Further genes annotated to more specific terms (158):
PDLIM4, SNPH, ADORA1, SLC1A4, PVALB, MEF2C, GABRG1, DRD2, GABRG2, EZH2, GRIN3A, BEGAIN, EEA1, CHRNA3, RIMS3, CHRNA1, GLRA1, SYT11, SLC6A3, GRID1, DVL1, SNAPIN, ADORA2A, PCLO, GABRA4,
CHRNA10, GSK3B, SNCA, ACHE, PTEN, GABRG3, VAMP1, EFR3A, NOTCH1, CHRNA2, ARRB2, GABRA2, RASD2, SLC17A6, RAB3A, STX11, AKT1, CBLN2, SNAP23, SNAP47, RAB3GAP1, NPAS4, CADPS2, CHRNA9, NAPA,
CPLX3, DRD1, LIN7A, CACNB4, RPH3A, PDZD11, GRIK3, PTPRN2, INSYN2A, GLRA2, NR3C1, COLQ, SYT8, GSK3A, GRIA4, GABRA3, SLC17A8, GRIN3B, P2RX3, GRID2, CHRNB2, BEST1, GRIA3, NAPB, STX1B,
STAC3, FCHSD2, RIMS2, SYT12, CADPS, NQO1, ANXA9, SYT4, P2RX1, OTOF, GRIN2D, GABRE, CPLX4, STXBP3, DRD3, P2RX7, STXBP2, TRPV1, PPFIA3, SLC5A7, LIN7B, CNIH2, CHRND, SSH1, CHRNB4,
DNAJC5, SNAP29, SLC1A7, P2RX5, FCHSD1, CRHBP, GABRB1, CHRNB3, GLRA3, CHRFAM7A, MPP2, STXBP1, MET, RIC3, GABRA1, TH, CHAT, LIN7C, PRRT2, SLC29A1, NSG1, HAPLN4, SLC32A1, GABRQ, CNIH3,
STX1A, VAMP2, VPS54, CHRNE, P2RX6, RIMS1, INSYN1, STX2, GRIA2, SYNJ1, BRSK1, DLGAP2, GABRP, SYT13, GRIN2C, CPLX2, GABRA6, P2RX2, SLC17A7, OPRL1, GABBR1, P2RX4, CHRNG, LRRK2, SYT2,
KIF1B, SYT7, RPH3AL, APOE, SHISA6, PIP5K1C, GRIK5, STX19
